# Zfp933

Organism: Mus musculus
Source: miEAA, miRTarBase mature

microRNAs (21):
- mmu-miR-1195
- mmu-miR-129-1-3p
- mmu-miR-129-2-3p
- mmu-miR-129-5p
- mmu-miR-1896
- mmu-miR-1971
- mmu-miR-1981-5p
- mmu-miR-24-3p
- mmu-miR-298-5p
- mmu-miR-3064-5p
- mmu-miR-3085-3p
- mmu-miR-3089-5p
- mmu-miR-3106-5p
- mmu-miR-3108-5p
- mmu-miR-3110-5p
- mmu-miR-3113-5p
- mmu-miR-335-3p
- mmu-miR-363-5p
- mmu-miR-5125
- mmu-miR-546
- mmu-miR-709
